# TAL1 22897851 ChIP-Seq JUKARTE6-1 Human

Organism: Homo sapiens
Source: Enrichr library ChEA 2022
Set type: target genes near binding peaks of a transcription factor in ChIP experiments
Resource: https://maayanlab.cloud/chea3/

Genes (1569):
RB1, YTHDF2, CST5, KIAA1755, MGRN1, N4BP3, NKAIN1, RUFY1, RAB7A, PBK, PIK3R1, KRT8, BCOR, BID, ERGIC3, HELT, AKIRIN1, IGF2R, CATSPER2, UBE2D3, DUOX1, KCNK17, VSX2, JAG2, THEMIS,
PNPLA2, KDM5B, SENP8, CNTNAP4, SLC12A8, AP1M1, ROPN1L, NF2, SLC39A2, DDX25, SEC31B, AADAT, GLS, SPP2, FBXO31, RAB23, GALNT8, TNFRSF6B, ERC1, IFI30, SMC1B, ICAM1, NNMT, OBSCN, ARHGAP26,
PEX1, GLOD5, ETV4, PPP2R1A, UBR3, RIOK2, COQ2, ULBP3, IGLON5, ITPRIPL1, RHOBTB2, CAP1, MACF1, CASP3, IL12B, PLEKHF2, MSN, QRFPR, EIF3B, ZFYVE26, NUS1, KLHDC2, NR2C1, PROP1, SLC3A1,
SV2B, PDXK, AQP8, SLC61A1, PRDM12, SERPINB1, GMCL1, NAA16, TRAF3, MAN2A1, ZNF768, PTCHD1, FUCA1, RPS6KL1, APOL6, BTD, SMCHD1, SBNO1, NDUFC2, RAPH1, MICAL2, ALG1L2, MYLK, FRAS1, MBTPS1,
CHST5, THAP4, HPDL, MRPS11, DRGX, GIMAP7, CBY1, CCRL2, RNF175, YJEFN3, SLC16A1, MND1, MXD4, PITX1, HDAC1, ACBD6, SPATA9, TSPAN14, SNTB1, VPS26A, MAPK1, P2RX1, HBS1L, ZC3H18, GRTP1,
PLEKHH1, RXRG, TTBK1, CCR9, FBLN2, FLT4, ENPP6, SENP7, GCOM1, HCN4, XYLB, MYH15, RAN, EXOC8, JUN, POPDC2, DCLK3, ESR2, DOK2, LMNB1, PTPRD, TSGA13, NKX2-6, ART4, HHLA2,
MME, COG7, GINS1, SLC38A7, HDC, SSBP2, KCNJ6, CRBN, LRP3, ARFGAP3, SHE, RP1, XPO6, THYN1, SPG21, HOOK2, RBX1, ZNF707, REV1, HSPB8, PRC1, GPR161, ABAT, NKD2, NAGLU,
IVL, PDLIM1, LRRC55, EXPH5, MYO1G, IQCF2, EEPD1, RAB2A, ANXA11, STXBP1, MKNK2, RELA, PTGIS, THAP1, VRK1, ABCB7, ABHD15, SPINK4, FBXO32, CDH5, HOMER2, ZNF717, REEP1, PECR, COQ5,
SEC61A2, PRDX2, PRAMEF14, SUMF2, KAT2B, MCM9, LIMD2, PGM2, ZNF555, SPATC1, CYP4V2, MYH6, MX1, ASB6, SLC12A5, MAPK13, HHIP, MEGF9, TCEA3, ST3GAL2, ESPL1, ABCD4, PDHX, RAD51AP2, IFT70A,
OR2B6, FRYL, LGR6, AIM2, PKNOX1, LIX1L, N4BP2, LRRC8A, PGAP1, PRDX6, ZNF594, GALK1, MAML3, KPRP, OSCP1, BCAP31, ZMYM5, ZNF483, PRR22, UBE2V1, PWP2, HAPLN2, NWD1, GZMK, AOAH,
CD2AP, ODF4, LIN7A, LIMA1, STX12, MYO7B, NEUROD4, IL33, FEM1B, AKR1C1, ARHGEF3, AKR7L, KCTD7, DRD5, DDX42, DIAPH1, FKBP11, HNRNPU, CSH1, BARHL1, PITRM1, EVI5, TOR1B, CRLF2, ZFP41,
SKP1, CACNA1E, SMARCC2, RAB4A, OR5B17, FRG2, TAF8, DAB2, RCC1, EXOG, TBC1D10B, GLMN, CYP46A1, ARF4, DLAT, PLA1A, STRADA, KDM4C, MAPK8IP1, UBE2E3, LRRC37B, GPATCH8, PROK1, SHC2, ROR1,
ITGA2B, STMN1, FOXJ2, CREB3L1, ZMYM2, CLDN23, MDFI, OLFM2, AGPS, TOPORS, DYDC1, INPP5F, TOM1L2, HLA-DMA, SLC20A1, CEP55, CAST, PTPRE, ERAP2, CLDN9, CDH11, PTPRF, RUMY1, IKBKB, KRTAP26-1,
ELL, OR10H3, ASMTL, CPA6, RBM17, OTUB2, IFI16, GTF3A, KLK4, SNX32, LHFPL2, YWHAB, ERBB2, PHF21B, TMEM100, ETV6, MTO1, OR8B4, SYT6, CD1B, WDR36, TWIST2, CCDC110, SH3BP2, DYNC1LI1,
SPC24, CLPTM1L, E2F2, USP4, CALCB, SLC6A9, TMEM26, MAN1A1, NDUFA11, CCR4, CNOT4, ACSS1, RBMXL1, HUNK, SMC5, SPRR3, ANGPT2, NT5E, OR5C1, TTLL6, VPS33B, BCAT1, RAD50, UBXN4, BNC1,
BTN3A2, DBH, TPSD1, ENPP7, VWA3A, PAQR7, GPR108, SIRT5, BPI, SPNS3, SLC16A5, DSTN, GRAMD1C, TAGAP, CCDC112, ZNF562, RNF39, PTPRB, IFIT3, TIAL1, ALS2CL, DPYSL3, SERTAD4, KIF19, CXXC5,
GIMAP4, ZBTB41, CCDC102B, SIRPB1, SH3BP4, EGFLAM, FUT1, HLA-G, BTBD8, MRPL17, CLCN3, PPM1A, SENP5, DENND2D, SYNM, RAB33B, NPR2, MYEOV, SLC30A7, AIDA, MTA1, CXCL14, MIER2, LIMS3, CCL2,
FOLR1, ZNF579, SNRNP48, GABRB3, MNS1, OR5M10, THBS4, SOCS1, TLR2, TBX6, SYT7, RPLP0, R3HDM1, VPS13D, GAL, CES2, TNFSF8, CDKN1A, PPIA, CMTM3, RASGRF1, PRTFDC1, LIN28A, OPRD1, CDCP1,
UNC13A, SLC13A2, MTUS2, NUDT3, SRPK3, IL3, SLC9A8, CYTIP, CCR2, CD300LD, EWSR1, UTP14A, MICALL1, MANF, BEND4, KRTAP19-6, PIP4K2A, DHX16, XKR7, DIS3L2, DCAF13, PPIAL4G, SSBP3, ZNF493, FH,
PLAC8L1, RNF157, SNRNP40, ARFGAP1, USP24, C1QTNF9B, CLCC1, EFR3B, TICAM1, NPPA, OR2AT4, SLA, CORO7, B4GALNT3, TNFRSF10A, SERINC5, PACS2, ISM1, PHLDB1, OR5B12, RPL14, THUMPD1, MYBL2, COG2, LCE3C,
LMO2, TBC1D2, MAGOHB, ZNF706, DHCR24, RALGAPA1, ANAPC5, LAX1, RCBTB1, GPR153, CRH, CYP4F11, RABEP2, FGD2, FNDC5, EEF2K, JPH3, CASS4, PSPC1, MMRN2, ZSCAN5A, ESD, HELZ, KLHDC10, CDRT15,
GPR27, SLC1A7, GOLGA6B, TRIM26, ARL9, MFHAS1, ZNF747, ABHD4, RPP25, ECHDC3, ATP8B4, DAPK1, ANGPTL5, RNF2, PARD3, CCDC62, PIGO, CALM1, ZFAND3, PABPC1, SLC44A2, SLC2A14, GIMAP6, SH3TC2, CDH13,
XPO4, CELF6, PDCL3, SACM1L, CISH, PIGL, CCNK, SPSB1, MANSC1, MEF2D, CHKA, PRR5L, VPS33A, DCP2, CARD14, SNRK, PIGM, TMEM131, TMEM174, TRIP10, FBXO27, OR10W1, HSPA12A, NUDT14, DDC,
GNRH1, ACTRT2, SLFN12, TSHZ1, FBXW2, ARF6, ANO1, RHCG, NR5A1, LRP12, VWF, UGT3A1, SLC6A3, RGS14, KCNG3, HMHB1, ABCB6, PGLYRP3, CHIA, CFHR4, PMM1, PIF1, ALDH2, PHACTR3, HARBI1,
ERI2, CCL15, CHRNA6, ADRA2A, USP12, IL23R, BRS3, CLEC2D, KLRC1, MRPL11, LRFN2, NMNAT2, KRT222, CTDSPL, ARID1A, UBE2W, PRKCZ, SLC4A5, HERPUD2, MRPS21, ZFAND6, VAV3, GRK5, RIN2, HSF5,
LTBP4, BARX2, CEPT1, UQCRC2, TEAD1, DCAF6, DDX50, LACTB, DPH5, ST8SIA2, ZNF843, GOLGA7B, MED18, UBAC2, LUC7L, HEYL, MRPL15, SERPINA12, AQP3, EPN2, MATN4, RAB11B, TANC1, MDGA1, ZNF746,
VWA2, CLEC16A, HTRA3, DDX6, KBTBD3, KHDRBS1, FBXL20, XKR6, HOXD1, TRAPPC10, SMC3, EXTL2, TFEB, TACO1, LMX1B, P2RY8, DNAL4, ZNF678, CELF4, MAPRE2, TBC1D3B, PCMT1, DHRS7B, SIT1, PHYHD1,
FBXW7, ERCC2, RASGEF1B, OR4A5, AFAP1, RASSF2, ASPHD2, TMEM41A, PLIN2, OR4D9, MRPL30, VDR, TNK2, PLBD1, ATL3, RGPD6, SPATS2L, OR10H2, EGR3, TMEM106C, ARPP21, PVR, CD164, DCTN4, ZNF641,
ATF6, NOTCH2, RUVBL1, PMM2, TTK, DSCAML1, RGMA, GRIN3B, HDGFL1, HOXC13, SEH1L, CARM1, CDCA7L, HAAO, DLGAP5, SLC2A12, GIPC2, GRIP1, GRIA2, SLC6A19, NOL7, GSC, CD200R1L, BMS1, RAG1,
OR2V2, EZH2, CHI3L1, CNOT6, KCTD4, UBR2, LSM3, UNC119, PIK3R6, PLCL2, SLC25A37, TMSB4X, SRRM4, SHISA4, ARL4D, MAP3K2, EDEM1, PPP2R5C, RTN4RL1, MYOM2, ARHGAP39, AGPAT3, LPGAT1, ZNF736, AMPD3,
WFDC10A, TMEM207, HECA, CENPB, ARHGAP25, LYZL6, PEBP1, WHAMM, OR10G2, RAI1, SLC5A10, PRPSAP2, HIGD1C, FDX1, MIXL1, ISX, TRIM55, CFHR2, APC, MEOX1, PKD1L2, TGFB3, TCP11, MRPL55, TBPL2,
FBXO9, RRAS2, GNRH2, SPRR2A, ZNF829, ALPL, OGFRL1, TNFRSF1B, DUSP14, FABP3, CAMK2D, RERE, UGT3A2, CD2, GPI, SCNN1B, LRTM2, SLC1A4, TIMP4, CALML4, GATA5, LMOD1, MTHFD1, SLIT1, SLC22A9,
EAF1, DSTYK, MORN3, IL4R, RSPO1, FBXO45, MAP3K14, ROBO3, SH3BP5, LAMP1, AGA, RAB35, COG6, RASSF10, GLIPR2, IRF1, NUDT19, PRPS2, RFESD, ADRB1, OSTC, HNF4A, LAMB1, MST1R, OIT3,
OR4C3, GPR174, CCDC47, RAPGEF6, PYHIN1, SCML4, LRRC25, CORO6, FAM89A, ENC1, RGPD5, ANKRD31, PIK3C2B, TRNP1, CCL16, ST3GAL5, ZNF609, IRF6, PXDN, ZNF595, VGLL1, ERMP1, RNF17, CHRD, BLM,
LCP2, GPX5, PEA15, DTNA, FAM133B, SFT2D1, BOK, GART, ATL2, ITIH1, MRPS6, ANAPC1, ASAP3, RPTOR, ATG7, ZFP36L1, OR10H4, KPNA2, HCRTR1, NDRG1, COL6A3, KCNA5, AMZ1, ABCG1, COL16A1,
BMP7, TAS2R1, KPNA3, CLDN19, PAG1, UBE2Q2, SLC18A2, MYPN, MACROD1, GRB2, MTA2, ZBTB9, FAM50B, SCUBE1, LHX3, CDK5R2, PPIB, FZD3, RNF7, MGMT, PELO, GOLGA4, WTAP, TTC39B, DISC1,
NUP160, TRIM8, DPYD, CARD8, KBTBD11, EXOSC2, NLRC5, TCF7, CBL, TNFAIP8, SLC7A5, NDUFA12, GGT1, EXTL1, CDC27, ZSCAN21, LTF, JMJD4, TEX15, MICALL2, IFNB1, DFFB, RTP3, DNTT, NUDT18,
SGIP1, ANKRD20A1, COBLL1, CHD9, BAP1, OR4D6, PLA2G5, CHURC1, SPATS1, LILRB5, LILRB1, ARL3, XCR1, CLINT1, USP36, NRSN2, BLVRB, ZNF85, TEX9, GRHPR, PTP4A2, PGAM2, USP54, NGFR, PTH1R,
NEUROG3, NINJ2, GK2, GPR137B, SCD, EIF4E, OR1L4, ZNF57, STAU1, DHX32, PRKCB, FERMT1, PRPF40B, PPP1R15B, MORC3, SACK1A, VPS8, SLC22A7, NUDT16, SLC4A2, AHNAK2, DEFA4, CKS2, NCAPD2, DDX18,
ZNF263, ANKRD35, MDM4, RILPL1, TNFRSF8, NES, CLK4, PRAMEF19, P2RY2, LNPEP, PGPEP1L, HAT1, IFNGR1, ISL2, UGT2B4, GPX2, HTR5A, NT5C2, NIF3L1, ERBB4, UBE2G1, CACNB2, SCGB1C1, CD99, SRL,
PTGS1, CYP4X1, ZNF474, SLAIN2, LZTFL1, RNF216, MYL10, CPVL, DPH1, FOXS1, THBS1, AKIRIN2, TAOK3, AGR3, KLHL32, NINL, PPP1R3G, FST, ADCYAP1, SLC6A17, ZCCHC8, ARG2, RTN4IP1, VPS4A, TRAF1,
TRIM38, ZBTB12, FGL2, KIF3A, ABCC1, MCM10, RTP2, ATP1A1, SPO11, FGGY, SNX27, TMPRSS5, GZF1, BANP, PRKCQ, ACTA2, RPAP2, JAZF1, TMEM11, TMEM184B, TMCO1, OXCT1, ZNF667, LSM10, IGF2BP1,
NPAS2, DAGLB, ABLIM1, ADI1, IQUB, RNF212, OR8B8, RSL24D1, CASP14, TMEM43, PSMD11, ATRIP, RFTN2, EMB, NACA2, SMAP2, ZNF613, RHOT2, NPM2, LRRFIP2, NGF, NEURL1B, UBXN2B, FBXO34, TPX2,
PCGF5, RFX7, ICMT, CD9, TC2N, NUCKS1, FCER1A, EIF3L, VPS26B, SERPINA5, CDYL, TMEM209, SNRPD3, SLC38A8, TMEM222, EML1, HLF, EEA1, VWA3B, PRR4, ZNF311, DUSP1, NANP, ANKRD33, XG,
ESYT3, ZNF700, MAGEF1, EPHX1, OSCAR, MNDA, PLEKHB1, BDKRB2, DYRK1A, TRIM14, MAPK8IP3, GIT1, TUBA1A, MYO1F, VAT1L, FXYD2, SLC22A25, ZNF765, TJP2, TGFBR2, SPATA24, LCT, APOBEC3G, OR1L8, INPP5D,
TMPRSS13, VPS45, EPB41L5, ESCO2, OTOP3, R3HCC1, RNF214, MAP2K5, HACL2, TECTA, ZXDC, FOXD1, GPX8, NEK11, SEPHS1, TCF12, BRPF3, P2RX5, DYNLL1, SIX1, CRHR2, ST3GAL1, FAF2, PRCD, DLX2,
UGGT1, CRY1, TIFA, CBX7, TMEM120B, ZNF578, EFNA4, WASF2, ACCSL, DR1, SYCP1, OR1L1, MPP4, RHOF, TMEM39B, THTPA, TSEN2, PDE4A, JUND, PGR, WASF1, CXCR6, RALBP1, GSTT2B, ADAM32,
MSGN1, NSMCE1, IQCF6, PPP1R14C, DAAM1, POMP, TTC21A, CCR8, FAM110C, WDR43, PRRX1, TMEM121, FLCN, NQO1, CX3CR1, SHKBP1, RPSA2, FOXB2, DCP1A, SMUG1, ANKDD1A, CHRNA2, LMO7, DMBT1, FOXI2,
TNFAIP2, ITGA4, TLR9, MYOZ1, FAM163A, ACTR3C, SAMD4B, ARSG, DRC12, SERPINA6, TOMM20L, ZNF7, FBLN5, SIGLEC12, HSD17B12, PTPN9, SLAMF1, ENSA, DNTTIP2, ALG6, TACR1, CES1, DMRTB1, EIF4EBP1, KCNQ4,
CAPSL, MECOM, CSNK2B, MAN1C1, JMJD1C, CREG2, ALOX12B, SETD3, NLRP8, LGALS14, VGLL4, ZNF146, SMTN, LMAN1L, CENPV, NBPF1, TFG, KCNA3, PPL, RPL24, GBP1, ST3GAL3, PTGER4, GAS2L3, CDK13,
CSGALNACT2, ATP6V0D2, PLD4, SUMO1, GLYATL1, TRPC1, RIMBP3B, CCDC69, CIB4, USP49, RABGAP1, GSTO2, PHOX2A, MCM8, KCNG1, RAET1L, BNIP3L, ACSL6, TMEM216, WDR62, CLDN5, LZTS1, NFX1, TTC8, TRIM15,
GRB14, POP5, CRHR1, SLC5A7, MAFA, F13A1, KLHL22, CELF2, APOBEC3F, TTC9, FOXP4, HMGXB4, RYBP, CHST3, GATAD1, MTRF1, KRTAP5-6, RIOK3, TBX4, DNAH9, CHEK2, RELT, SPATA19, FRG1, P4HTM,
POTEF, PRPF8, PRPS1, ELF3, LDLRAP1, SLC18A1, PGF, MGAM, SH3TC1, CRB1, TAF1A, POLR3K, CDC6, BFSP1, MUCL1, ZNF347, SMARCE1, LIF, PIWIL1, CD163, KRTAP12-2, PGAP2, TRIB1, CDH16, MUC4,
FLNB, DGKG, EXOC3, APCDD1, PRKACB, WNT3A, FZD2, GABRA5, FEN1, GSG1L, COG1, DCAF8, GNA11, DPM2, TMEM62, CDA, GZMA, TNFRSF18, AKAP11, TULP4, SIRPG, GPR132, LY75, FBXO22, NTSR2,
WDR86, PSMA1, ENAM, SLC25A12, ZNF554, TMPRSS9, KANK2, NPFFR1, DKK3, CYP2E1, FKBP1A, CLCN4, CMYA5, SKI, TMT1A, SAV1, ITK, STARD3NL, OSBPL3, TMPRSS12, PTGER2, GPT2, UBE4B, CAPZA2, CDC7,
PDS5A, CEBPG, TDRD12, DCAF12, SDHAF2, RCN1, CTSH, TSPAN5, LINGO4, KCNA2, TNRC18, ZNF618, ANKRD55, HSD17B4, SPTBN5, ZNF836, FOXJ1, PHTF1, HABP2, NUDT21, ZNF45, OR52N1, MYB, NPBWR1, CORO2A,
ATG16L2, RPRD2, ACTG2, NDRG3, ALOXE3, CDC42EP2, TCP11L2, DEFB134, FAM168A, HEXB, ARV1, GRAP2, ATP2A3, SIPA1L1, STEAP4, NFKB1, LRRC3, FABP5, NECAB2, TNFAIP3, HAND2, GRIK1, ACAD11, CCR3, KCNK1,
CRABP2, OR2A14, SSR1, ANGPTL2, LYZ, MMP2, CLNK, CBLL1, CD19, SETMAR, DBNL, ART3, CUX1, PAFAH2, SLC24A5, HHEX, OCRL, PIAS1, OCIAD1, SMARCA2, GJA3, ANXA8, QRICH2, TRPM8, TMED1,
NKX2-2, C1GALT1C1, KDM6B, XPNPEP1, FANK1, DNASE1, CALR3, MGST2, DGKZ, IFFO1, GPHB5, HSPA4, RASD2, SERPINB6, FAM53B, IVD, TBC1D9B, EREG, FGF2, CD58, TBC1D5, LEFTY2, COQ7, PYGB, SREBF1,
P4HA1, LELP1, DYM, GPATCH4, TRH, FTHL17, COX11, DMC1, OR6C3, TMEM39A, TBX2, MAS1, LIPM, FAM3B, ENTPD7, GTF3C4, NIN, KRTAP6-2, MBNL2, RET, CDC42SE2, MS4A4A, TTC28, CST2, SYNJ2,
TOM1L1, SPTLC1, KIAA0319, OMA1, ERI1, AAMP, CCDC12, TASP1, MRFAP1L1, EPAS1, NPEPL1, OGG1, EN2, KRT72, ACER3, OSBPL5, RPL21, RRAGD, HDAC11, HTN3, BCORL1, BTRC, PLVAP, RAB11FIP4, PPIL1,
ATXN2, CAMK4, AAK1, ARMC2, ACRV1, NAA20, CA5A, NMS, FAM186B, TGFBRAP1, FBLN1, OXNAD1, UTP6, RRP1B, MCM3, TTC5, CD1D, NSFL1C, EML5, SNX7, HIP1R, MAST2, SLC22A16, TMEM81, GPR20,
TRPM1, BTN3A3, ARHGEF7, TTC13, STK25, MX2, SP9, RNF24, BTN2A1, SEC13, SLC29A4, RGS16, CKMT1B, ETV3L, ZCCHC14, LRIG1, MTSS1, ITGA9, IL22RA2

Study: PMID:22897851
